Compound: WAY-277349
Species: Homo sapiens
Database: Probes & Drugs

Targets (4):
- LMNA (lamin A/C): biochemical pActivity 4.85
- KDM4E (lysine demethylase 4E): biochemical pActivity 4.45
- ALDH1A1 (aldehyde dehydrogenase 1 family member A1): biochemical pActivity 4.4
- POLB (DNA polymerase beta): biochemical pActivity 4.4
